ocular motility disease
Drosophila melanogaster, Alliance of Genome Resources disease annotations

Disorders that feature impairment of eye movements as a primary manifestation of disease. These conditions may be divided into infranuclear, nuclear, and supranuclear disorders. Diseases of the eye muscles or oculomotor cranial nerves (III, IV, and VI) are considered infranuclear. Nuclear disorders are caused by disease of the oculomotor, trochlear, or abducens nuclei in the BRAIN STEM. Supranuclear disorders are produced by dysfunction of higher order sensory and motor systems that control eye movements, including neural networks in the CEREBRAL CORTEX; BASAL GANGLIA; CEREBELLUM; and BRAIN STEM. Ocular torticollis refers to a head tilt that is caused by an ocular misalignment. Opsoclonus refers to rapid, conjugate oscillations of the eyes in multiple directions, which may occur as a parainfectious or paraneoplastic condition (e.g., OPSOCLONUS-MYOCLONUS SYNDROME). (Adams et al., Principles of Neurology, 6th ed, p240)

Identifier: DOID:1279
Synonyms: conjugate gaze spasm; conjugate gaze spasms; convergence excess; Convergence Excesses; Convergence Insufficiencies; Convergence Insufficiency
Parent terms: is a central nervous system disease; is a eye disease; is a cranial nerve disease
Child terms with annotated genes: Athabaskan brainstem dysgenesis syndrome (1); Christianson syndrome (1); congenital fibrosis of the extraocular muscles (6); Joubert syndrome 5 (1); Joubert syndrome 6 (1); ophthalmoplegia (34); strabismus (9); pathologic nystagmus (8)
Evidence codes: IEA electronic annotation

Associated genes (4):
- Dscam1 (Down syndrome cell adhesion molecule 1): implicated via orthology, IEA based on dscaml1 (Dre)
- Dscam2 (Down syndrome cell adhesion molecule 2): implicated via orthology, IEA based on dscaml1 (Dre)
- Dscam3 (Down syndrome cell adhesion molecule 3): implicated via orthology, IEA based on dscaml1 (Dre)
- Dscam4 (Down syndrome cell adhesion molecule 4): implicated via orthology, IEA based on dscaml1 (Dre)

Further genes annotated to more specific terms (53):
- Ant2 (Adenine nucleotide translocase 2)
- betaTub56D (beta-Tubulin at 56D)
- betaTub60D (beta-Tubulin at 60D)
- betaTub85D (beta-Tubulin at 85D)
- betaTub97EF (beta-Tubulin at 97EF)
- cac (cacophony)
- Cdep (Chondrocyte-derived ezrin-like domain containing protein)
- Cep290 (Centrosomal protein 290kDa)
- CG13001 (uncharacterized protein)
- CG15818 (uncharacterized protein)
- CG15923 (uncharacterized protein)
- ck (crinkled)
- cocoon (cocoon)
- Dna2 (DNA replication helicase/nuclease 2)
- dnk (deoxyribonucleoside kinase)
- dpp (decapentaplegic)
- Klp31E (Kinesin-like protein at 31E)
- lab (labial)
- lectin-22C (lectin-22C)
- lic (licorne)
- LysRS (Lysyl-tRNA synthetase)
- maf-S (maf-S)
- Mhc (Myosin heavy chain)
- mtDNA-helicase (mitochondrial DNA helicase)
- nau (nautilus)
- Nhe3 (Na[+]/H[+] hydrogen exchanger 3)
- Ogg1 (8-oxoguanine DNA glycosylase)
- PHDP (Putative homeodomain protein)
- Piezo (piezo)
- PolG1 (DNA polymerase gamma subunit 1)
- PolG2 (DNA polymerase gamma subunit 2)
- Pzl (Piezo-like)
- RhoGAP5A (Rho GTPase activating protein at 5A)
- rnh1 (ribonuclease H1)
- RnrL (Ribonucleoside diphosphate reductase large subunit)
- RnrS (Ribonucleoside diphosphate reductase small subunit)
- robo1 (roundabout 1)
- robo2 (roundabout 2)
- robo3 (roundabout 3)
- RyR (Ryanodine receptor)
- salm (spalt major)
- salr (spalt-related)
- sesB (stress-sensitive B)
- slp1 (sloppy paired 1)
- Sod1 (Superoxide dismutase 1)
- Sod3 (Superoxide dismutase 3)
- ss (spineless)
- tau (tau)
- TBPH (TAR DNA-binding protein-43 homolog)
- TFAM (mitochondrial transcription factor A)
- tj (traffic jam)
- Top3alpha (Topoisomerase 3alpha)
- toy (twin of eyeless)
